Organism: Mus musculus
Source: Enrichr library MGI Mammalian Phenotype Level 4 2024
Set type: genes associated with a phenotype
Resource: http://www.informatics.jax.org/

Genes (14):
- Chtop (chromatin target of PRMT1)
- Cited2 (Cbp/p300-interacting transactivator, with Glu/Asp-rich carboxy-terminal domain, 2)
- Crim1 (cysteine rich transmembrane BMP regulator 1)
- Dll1 (delta like canonical Notch ligand 1)
- Dll3 (delta like canonical Notch ligand 3)
- H13 (histocompatibility 13)
- Lfng (LFNG O-fucosylpeptide 3-beta-N-acetylglucosaminyltransferase)
- Lrp6 (low density lipoprotein receptor-related protein 6)
- Mesp2 (mesoderm posterior 2)
- Nrarp (Notch-regulated ankyrin repeat protein)
- Psen1 (presenilin 1)
- Sh3pxd2a (SH3 and PX domains 2A)
- Tbx18 (T-box18)
- Uncx (UNC homeobox)

Gene set: Fused Dorsal Root Ganglion MP:0000963
